Organism: Mus musculus
Source: singleCellBase
Tissue: Lacrimal gland

Markers, PMID 28576768 (3):
Alas2, Snca, Hba2

Cell type: Erythrocytes, Lacrimal gland
Papers: Defining epithelial cell dynamics and lineage relationships in the developing lacrimal gland
